positive regulation of thymocyte apoptotic process
Rattus norvegicus, Gene Ontology annotations

Any process that activates or increases the frequency, rate or extent of thymocyte death by apoptotic process.

Identifier: GO:0070245
Synonyms: up regulation of thymocyte apoptosis; up-regulation of thymocyte apoptosis; upregulation of thymocyte apoptosis
Parent terms: is a positive regulation of T cell apoptotic process; is a regulation of thymocyte apoptotic process
Regulates: positively regulates thymocyte apoptotic process
Aspect: biological process
Evidence codes: IEA electronic annotation; ISO sequence orthology

Genes annotated directly (6):
- Nfkbid (NFKB inhibitor delta): acts upstream of or within, ISO
- Tp53 (tumor protein p53): acts upstream of or within, ISO | involved in, ISO
- Wnt5a (Wnt family member 5A): acts upstream of or within, ISO
- Adam8 (ADAM metallopeptidase domain 8): involved in, ISO
- Bbc3 (Bcl-2 binding component 3): involved in, ISO
- Zc3h8 (zinc finger CCCH type containing 8): involved in, IEA; ISO
